# methylglyoxal biosynthetic process (GO:0019242)

Organism: Homo sapiens
Source: miEAA, GO Annotations indirect mature

microRNAs (66):
hsa-miR-10a-5p, hsa-miR-1207-5p, hsa-miR-1255a, hsa-miR-1255b-5p, hsa-miR-125a-5p, hsa-miR-1266-3p, hsa-miR-140-3p, hsa-miR-15a-5p, hsa-miR-16-5p, hsa-miR-193b-3p, hsa-miR-195-5p, hsa-miR-1976, hsa-miR-2116-5p, hsa-miR-22-5p, hsa-miR-26b-3p, hsa-miR-30a-5p, hsa-miR-30c-1-3p, hsa-miR-30c-2-3p, hsa-miR-3202, hsa-miR-320a-3p, hsa-miR-320b, hsa-miR-331-3p, hsa-miR-3616-3p, hsa-miR-3622a-5p, hsa-miR-383-3p,
hsa-miR-432-3p, hsa-miR-4436b-3p, hsa-miR-4468, hsa-miR-4476, hsa-miR-4533, hsa-miR-4632-5p, hsa-miR-4677-5p, hsa-miR-4717-5p, hsa-miR-4719, hsa-miR-4722-3p, hsa-miR-4736, hsa-miR-4763-3p, hsa-miR-483-3p, hsa-miR-5004-3p, hsa-miR-5008-5p, hsa-miR-564, hsa-miR-578, hsa-miR-582-5p, hsa-miR-593-5p, hsa-miR-6081, hsa-miR-6089, hsa-miR-615-3p, hsa-miR-649, hsa-miR-6727-3p, hsa-miR-6731-5p,
hsa-miR-6735-5p, hsa-miR-6744-5p, hsa-miR-6747-3p, hsa-miR-6755-5p, hsa-miR-6788-5p, hsa-miR-6871-5p, hsa-miR-6876-5p, hsa-miR-6878-5p, hsa-miR-6879-5p, hsa-miR-7150, hsa-miR-7153-3p, hsa-miR-7515, hsa-miR-767-5p, hsa-miR-7843-5p, hsa-miR-8085, hsa-miR-873-5p
